# PMC7136968-EMMM-12-e11466-s004.xlsx-GeneSets-Tumor Down - Lung Cancer Stroma - GSE22862

Organism: Homo sapiens
Source: Enrichr library Rummagene signatures
Set type: gene sets mined from supplementary tables of open-access papers
Resource: https://rummagene.com/

Labelled down (316):
A2M, ABHD5, ABI3BP, ACADL, ACP5, ADGRF5, AGER, AGR3, AK1, ALDH1A1, ALOX5AP, ANKRD1, ANKRD29, ANKRD50, ANP32B, ANXA1, ANXA3, AQP4, ARHGAP21, ARHGAP29, ARHGEF12, ARHGEF26, ARHGEF6, ARPC1A, ATL3,
ATP13A4, ATP1A1, ATP2B1, ATP8A1, ATXN3, BAZ2B, BMP5, BMPR2, C4BPA, C7, CALCOCO2, CALCRL, CAMK2N1, CAPN2, CAT, CAV1, CCDC59, CCDC68, CD36, CEBPZ, CEMIP2, CETN2, CFAP53, CFL2, CFLAR,
CGNL1, CISD1, CLIC5, COX14, COX4I2, COX6B1, COX6C, CSNK2A2, CSPP1, CTNNAL1, CXCL17, CYB5A, CYB5B, CYBB, CYP4B1, DECR1, DENND4C, DHCR24, DICER1, DMTF1, DNAAF11, DNAJC21, DOCK4, DST, DYNLT1,
DYNLT3, ECPAS, EDN1, EDNRB, EIF4EBP2, ELAPOR2, ELF1, EMP2, EPAS1, EPB41L2, EPB41L5, ETFRF1, ETS2, EXOC6, EZR, FABP4, FILIP1, FLRT3, FNBP4, FTH1, FTO, FZD5, GINM1, GLIPR2, GMFG,
GOT2, GPATCH11, GPRC5A, GTF2B, H2AZ1, HBB, HBD, HDHD2, HERC1, HGF, HIGD1B, HIPK3, HLF, HMGCS1, HNRNPH2, HPGD, HSD17B11, HSD17B4, HSD17B6, HSDL2, IFT57, IGSF10, IK, IL33R, ITGA8,
ITGB6, JAML, JMJD1C, KAT6B, KCNJ15, KCNRG, KIF5B, LAMA3, LAMP3, LARP4B, LDB2, LGALSL, LIFR, LIMCH1, LMO3, LMO7, LNX2, LPL, LRP6, LRRFIP1, LTA4H, MAL2, MAOA, MARK3, MBIP,
MFAP4, MKLN1, MPP3, MRPL41, MSANTD4, MSN, MTUS1, MYH10, MYO1B, MYO6, NCKAP5, NDNF, NDUFA1, NEBL, NEDD4L, NEDD8, NFIB, NFKBIA, NKTR, NOSTRIN, NSD3, NSRP1, NT5C2, NTN4, NUDT21,
NXF1, OLR1, PAIP2, PAK2, PALMD, PAPSS2, PARP9, PATJ, PCYOX1, PDE1C, PDK4, PDLIM1, PEBP4, PECAM1, PGC, PHACTR2, PIBF1, PICALM, PIK3C2A, PIK3R1, PITPNB, PJA2, PLA2G10, PLA2G1B, PLCE1,
PLEKHA1, PLEKHH2, PPARG, PPP2CB, PPWD1, PRDX6, PREX2, PRPF3, PSMB9, PSMC5, PTN, PTPN13, PTPN21, PTPRB, RAB11FIP1, RAB11FIP2, RAB14, RAB1A, RALGAPA2, RBM39, RBM6, RBMS2, RDX, RGCC, RGN,
RGS5, RHOJ, RIMKLB, RNF19A, ROS1, RPL15, RTKN2, S100A10, SCAPER, SCD, SCEL, SCGB1A1, SCGB3A2, SCN7A, SECISBP2L, SELENBP1, SEMA6A, SERPINB1, SFTA2, SFTPC, SGK1, SGMS2, SH3BGRL2, SLC39A8, SLC40A1,
SLC6A14, SLC6A4, SLCO2A1, SLK, SLPI, SLTM, SMIM19, SMURF2, SNX25, SPAG9, SPARCL1, SPATA6, SPRING1, SPTBN1, SRI, SRSF7, SRSF9, SSB, STAT3, STEAP4, STOM, STX12, SYNE1, SYNE2, TACC1,
TAF13, TC2N, TCP11L2, TEK, TFPI, THOC2, TIMM23, TIMM23B, TJP1, TM4SF1, TMEM100, TMEM245, TMEM87A, TNFSF10, TNNC1, TOX4, TREM1, TSPAN12, TSPAN13, TSPAN8, UACA, UBL3, UBR3, UFD1, UNC119B,
UNC13B, URI1, UTRN, VEGFD, VPS4B, WARS1, WIF1, WWC2, YLPM1, ZBED5, ZC3H13, ZC3H7A, ZDHHC21, ZFAND5, ZMAT1, ZNF106

Study: PMC7136968, GSE22862
